protein sumoylation variant
Caenorhabditis elegans, WormBase phenotype annotations

Variations in the process by which one or more SUMO moieties are added to a protein, compared to control.

Identifier: WBPhenotype:0002362
Parent terms: is a protein modification variant

Genes whose perturbation gives this phenotype (5):
- C41C4.16 (ncRNA): (RNAi) WBPaper00045692
- C41C4.17 (ncRNA): (RNAi) WBPaper00045692
- smo-1 (Small ubiquitin-related modifier): (RNAi) WBPaper00045692
- ulp-2 (Ubiquitin-like protease 2;Ubiquitin-like protease family profile domain-containing protein): (RNAi) WBPaper00048594
- ulp-4 (Ubiquitin-like protease 4): (RNAi) WBPaper00045692
